Organism: Homo sapiens
Source: Enrichr library DisGeNET
Set type: genes associated with a disease
Resource: https://www.disgenet.org

Genes (82):
AIMP2 BBC3 C4BPB CALM1 CALM2 CALM3 CARD11 CASP1 CCL2 CCL3 CD40 CDH2 CNTN2 CPO CRH CRK CSF1 CSF2 CSF3 CXCL2 ETV6 FDXR FOS FSCN1 GDF15
GORASP1 GRAP2 GRHL3 H3P44 HMGB1 IKBKG IL10 IL1B IL2RA IL6 IRAK3 IRF6 ITGAM KEAP1 KRT81 KRT86 LAMB2 MAPK1 MAPK14 MAPKAPK2 MIR147A MMP8 MMP9 MPP1 NFKB1
NLRP10 NLRP6 NR0B2 P4HB PIK3R3 PLCB2 POLDIP2 POLG2 PSMD12 PTPN6 RAMP2 RELA REN RIMS2 RIPK1 RIPK4 RNF19A SCN5A SERPINE1 SLC16A3 SLIT2 SMG1 SST STAT1 SYT1
TGFB2 TLR4 TNF TNFAIP3 TNFRSF1A WDR26 WNK1

Set: Van der Woude syndrome
